Organism: Homo sapiens
Source: DisGeNET, all sources
Class: Laboratory Procedure

Score 0.1 to 0.3 (139):
- ABO (ABO, alpha 1-3-N-acetylgalactosaminyltransferase and alpha 1-3-galactosyltransferase)
- ACVRL1 (activin A receptor like type 1)
- ARVCF (ARVCF delta catenin family member)
- ATF3 (activating transcription factor 3)
- BCL2 (BCL2 apoptosis regulator)
- CAPN3 (calpain 3)
- CCND3 (cyclin D3)
- CDK6 (cyclin dependent kinase 6)
- CDKN2A (cyclin dependent kinase inhibitor 2A)
- CDX2 (caudal type homeobox 2)
- CCR3 (C-C motif chemokine receptor 3)
- ACKR2 (atypical chemokine receptor 2)
- CMKLR1 (chemerin chemokine-like receptor 1)
- COL1A1 (collagen type I alpha 1 chain)
- COL4A1 (collagen type IV alpha 1 chain)
- CSF1 (colony stimulating factor 1)
- CSF1R (colony stimulating factor 1 receptor)
- CX3CR1 (C-X3-C motif chemokine receptor 1)
- CYP8B1 (cytochrome P450 family 8 subfamily B member 1)
- DARS1 (aspartyl-tRNA synthetase 1)
- ENSA (endosulfine alpha)
- ERF (ETS2 repressor factor)
- ETS1 (ETS proto-oncogene 1, transcription factor)
- FOXO1 (forkhead box O1)
- FLT3 (fms related receptor tyrosine kinase 3)
- ACKR1 (atypical chemokine receptor 1 (Duffy blood group))
- GCNT2 (glucosaminyl (N-acetyl) transferase 2 (I blood group))
- GGT5 (gamma-glutamyltransferase 5)
- GNA12 (G protein subunit alpha 12)
- GPR35 (G protein-coupled receptor 35)
- GYPA (glycophorin A (MNS blood group))
- HBB (hemoglobin subunit beta)
- HLA-A (major histocompatibility complex, class I, A)
- HLA-B (major histocompatibility complex, class I, B)
- HLA-DPB1 (major histocompatibility complex, class II, DP beta 1)
- IRF8 (interferon regulatory factor 8)
- ITGA4 (integrin subunit alpha 4)
- KCNN4 (potassium calcium-activated channel subfamily N member 4)
- LSP1 (lymphocyte specific protein 1)
- LYZ (lysozyme)
- NFIX (nuclear factor I X)
- NFKBIE (NFKB inhibitor epsilon)
- NINJ2 (ninjurin 2)
- PAK2 (p21 (RAC1) activated kinase 2)
- PDGFRB (platelet derived growth factor receptor beta)
- RPN1 (ribophorin I)
- RREB1 (ras responsive element binding protein 1)
- ATXN2 (ataxin 2)
- SLC2A1 (solute carrier family 2 member 1)
- SLC22A4 (solute carrier family 22 member 4)
- THRB (thyroid hormone receptor beta)
- TNFRSF1A (TNF receptor superfamily member 1A)
- TRPS1 (transcriptional repressor GATA binding 1)
- VARS1 (valyl-tRNA synthetase 1)
- EVI5 (ecotropic viral integration site 5)
- KSR1 (kinase suppressor of ras 1)
- CTDP1 (CTD phosphatase 1)
- NHERF1 (NHERF family PDZ scaffold protein 1)
- BCL2L11 (BCL2 like 11)
- SH2B3 (SH2B adaptor protein 3)
- IKZF1 (IKAROS family zinc finger 1)
- ANAPC10 (anaphase promoting complex subunit 10)
- HBS1L (HBS1 like translational GTPase)
- KDELR2 (KDEL endoplasmic reticulum protein retention receptor 2)
- DUSP14 (dual specificity phosphatase 14)
- GLMN (glomulin)
- ANKRD26 (ankyrin repeat domain 26)
- PTGR1 (prostaglandin reductase 1)
- MAST1 (microtubule associated serine/threonine kinase 1)
- MYO16 (myosin XVI)
- RRP12 (ribosomal RNA processing 12 homolog)
- PLCB1 (phospholipase C beta 1)
- SMG6 (SMG6 nonsense mediated mRNA decay factor)
- TNFRSF13B (TNF receptor superfamily member 13B)
- IL17RA (interleukin 17 receptor A)
- PNKD (PNKD metallo-beta-lactamase domain containing)
- CCDC69 (coiled-coil domain containing 69)
- ARRDC2 (arrestin domain containing 2)
- BBC3 (BCL2 binding component 3)
- SETD2 (SET domain containing 2, histone lysine methyltransferase)
- HOOK2 (hook microtubule tethering protein 2)
- PDZRN4 (PDZ domain containing ring finger 4)
- EHD4 (EH domain containing 4)
- CSNK1G1 (casein kinase 1 gamma 1)
- WBP1L (WW domain binding protein 1 like)
- TENT5C (terminal nucleotidyltransferase 5C)
- DPP8 (dipeptidyl peptidase 8)
- CRYBG2 (crystallin beta-gamma domain containing 2)
- RCBTB1 (RCC1 and BTB domain containing protein 1)
- ACOXL (acyl-CoA oxidase like)
- DOCK10 (dedicator of cytokinesis 10)
- OTOR (otoraplin)
- PRTFDC1 (phosphoribosyl transferase domain containing 1)
- SPC25 (SPC25 component of NDC80 kinetochore complex)
- TBC1D14 (TBC1 domain family member 14)
- MEAK7 (MTOR associated protein MEAK7)
- MARK4 (microtubule affinity regulating kinase 4)
- PROK2 (prokineticin 2)
- CDH23 (cadherin related 23)
- VSIR (V-set immunoregulatory receptor)
- ANKRD55 (ankyrin repeat domain 55)
- TREML2 (triggering receptor expressed on myeloid cells like 2)
- RPAP2 (RNA polymerase II associated protein 2)
- SCD5 (stearoyl-CoA desaturase 5)
- VMP1 (vacuole membrane protein 1)
- FAM234A (family with sequence similarity 234 member A)
- SSH2 (slingshot protein phosphatase 2)
- TADA2B (transcriptional adaptor 2B)
- NOSTRIN (nitric oxide synthase trafficking)
- JAML (junction adhesion molecule like)
- EMID1 (EMI domain containing 1)
- CCDC26 (CCDC26 long non-coding RNA)
- NOL4L (nucleolar protein 4 like)
- CD300LF (CD300 molecule like family member f)
- NOL4L-DT (NOL4L divergent transcript)
- TTLL11 (tubulin tyrosine ligase like 11)
- SSBP4 (single stranded DNA binding protein 4)
- ADGRF5 (adhesion G protein-coupled receptor F5)
- DAGLB (diacylglycerol lipase beta)
- SLC41A1 (solute carrier family 41 member 1)
- PAN3 (poly(A) specific ribonuclease subunit PAN3)
- POC1B (POC1 centriolar protein B)
- RAB37 (RAB37, member RAS oncogene family)
- MIR3667HG (MIR3667 host gene)
- CASC15 (cancer susceptibility 15)
- ZYG11A (zyg-11 family member A, cell cycle regulator)
- MIR4435-2HG (MIR4435-2 host gene)
- MIR3936HG (MIR3936 host gene)
- LINC00598 (long independently transcribed non-coding RNA 598)
- CCR2 (C-C motif chemokine receptor 2)
- NINJ2-AS1 (NINJ2 antisense RNA 1)
- CADM3-AS1 (CADM3 antisense RNA 1)
- OSER1-DT (OSER1 divergent transcript)
- LINC02580 (long independently transcribed non-coding RNA 2580)
- PELATON (plaque enriched lncRNA in atherosclerotic and inflammatory bowel macrophage regulation)
- KRABD1 (KRAB domain containing 1)
- TSPOAP1-AS1 (TSPOAP1, SUPT4H1 and RNF43 antisense RNA 1)
- LINC01475 (long independently transcribed non-coding RNA 1475)
- LINC01485 (long independently transcribed non-coding RNA 1485)

Disease: Monocyte count procedure
UMLS: C0200637
